# GO0060666 dichotomous subdivision of terminal units involved in salivary gland branching

Organism: Mus musculus
Source: miEAA, miRWalk GO mature

microRNAs (8):
mmu-miR-124-3p, mmu-miR-15a-5p, mmu-miR-17-5p, mmu-miR-181a-5p, mmu-miR-200a-3p, mmu-miR-206-3p, mmu-miR-301b-3p, mmu-miR-340-5p
